septin filament array
Mus musculus, Gene Ontology annotations

Arrays of septin filaments, or bars, found in a series of filamentous structures. Such structures have been observed in the prospore membrane during spore formation in S. cerevisiae and in the chlamydospore membrane during chlamydospore formation in C. albicans.

Identifier: GO:0032160
Parent terms: is a septin cytoskeleton; part of cytoskeleton
Aspect: cellular component
Evidence codes: IDA direct assay

Genes annotated directly (1):
- Septin7 (septin 7): located in, IDA (part of helper T cell) PMID:22232702
